Organism: Mus musculus
Source: miEAA, miRWalk GO mature

microRNAs (41):
mmu-miR-16-5p, mmu-mir-132, mmu-miR-155-5p, mmu-miR-541-5p, mmu-miR-1a-3p, mmu-miR-24-3p, mmu-miR-425-5p, mmu-miR-9-5p, mmu-miR-363-3p, mmu-miR-146a-5p, mmu-miR-96-5p, mmu-miR-7b-5p, mmu-miR-297a-5p, mmu-miR-17-5p, mmu-miR-200a-3p, mmu-miR-124-3p, mmu-miR-26a-5p, mmu-miR-136-5p, mmu-miR-362-5p, mmu-miR-125b-5p, mmu-miR-340-5p, mmu-miR-33-5p, mmu-let-7b-5p, mmu-miR-208a-3p, mmu-miR-15a-5p,
mmu-miR-301b-3p, mmu-miR-324-3p, mmu-miR-190a-5p, mmu-miR-122-5p, mmu-miR-346-5p, mmu-miR-223-3p, mmu-miR-142a-3p, mmu-miR-101a-3p, mmu-miR-149-5p, mmu-miR-758-3p, mmu-miR-19b-3p, mmu-miR-433-3p, mmu-miR-696, mmu-miR-30e-5p, mmu-miR-34b-5p, mmu-miR-132-3p

microRNA set: GO0003713 transcription coactivator activity
